ion transmembrane transporter activity
Homo sapiens, Harmonizome dataset GO Molecular Function Annotations 2015

Catalysis of the transfer of an ion from one side of a membrane to the other. (Gene Ontology, GO_0015075)

Link: http://amigo.geneontology.org/amigo/term/GO:0015075
Set type: molecular function

Genes (777):
ABCA1, ABCB11, ABCC11, ABCC2, ABCC3, ABCC5, ABCC8, ABCC9, ADAMTS8, AKR1C4, ANKH, ANO1, ANO10, ANO2, ANO3, ANO4, ANO5, ANO6, ANO7, ANO8, ANO9, ANXA6, AOC1, AOC3, APOL1,
AQP1, AQP6, AQP9, ASIC1, ASIC2, ASIC3, ASIC4, ASIC5, ATOX1, ATP11B, ATP12A, ATP1A1, ATP1A2, ATP1A3, ATP1A4, ATP1B1, ATP1B2, ATP1B3, ATP1B4, ATP2A1, ATP2A2, ATP2A3, ATP2B1, ATP2B2, ATP2B3,
ATP2B4, ATP2C1, ATP2C2, ATP4A, ATP4B, ATP5F1A, ATP5F1B, ATP5F1C, ATP5F1D, ATP5F1E, ATP5MC1, ATP5MC2, ATP5MC3, ATP5ME, ATP5MG, ATP5MGL, ATP5PB, ATP5PD, ATP5PF, ATP5PO, ATP6AP1, ATP6AP1L, ATP6V0A1, ATP6V0A2, ATP6V0A4,
ATP6V0B, ATP6V0C, ATP6V0D1, ATP6V0D2, ATP6V0E1, ATP6V0E2, ATP6V1A, ATP6V1B1, ATP6V1B2, ATP6V1C1, ATP6V1C2, ATP6V1E1, ATP6V1E2, ATP6V1F, ATP6V1G1, ATP6V1G2, ATP6V1G3, ATP6V1H, ATP7A, ATP7B, ATP8A1, AZIN2, BEST1, BEST2, BEST3,
BEST4, BSND, CACFD1, CACNA1A, CACNA1B, CACNA1C, CACNA1D, CACNA1E, CACNA1F, CACNA1G, CACNA1H, CACNA1I, CACNA1S, CACNA2D1, CACNA2D2, CACNA2D3, CACNA2D4, CACNB1, CACNB2, CACNB3, CACNB4, CACNG1, CACNG2, CACNG3, CACNG4,
CACNG5, CACNG6, CACNG7, CACNG8, CALHM1, CALHM2, CALHM3, CALHM4, CALHM5, CALHM6, CATSPER1, CATSPER2, CATSPER3, CATSPER4, CCS, CCT8L2, CFTR, CHRFAM7A, CHRNA1, CHRNA10, CHRNA2, CHRNA3, CHRNA4, CHRNA5, CHRNA6,
CHRNA9, CHRNB1, CHRNB2, CHRNB3, CHRNB4, CHRND, CHRNE, CHRNG, CLCA1, CLCA2, CLCA4, CLCC1, CLCN1, CLCN2, CLCN3, CLCN4, CLCN5, CLCN6, CLCN7, CLCNKA, CLCNKB, CLDN16, CLIC1, CLIC2, CLIC3,
CLIC4, CLIC5, CLIC6, CNGA1, CNGA2, CNGA3, CNGA4, CNGB1, CNGB3, COA6, COX10, COX11, COX15, COX4I1, COX4I2, COX5A, COX5B, COX6A1, COX6A2, COX6B1, COX6B2, COX6C, COX7A1, COX7A2, COX7A2L,
COX7B, COX7B2, COX7C, COX8A, COX8C, COXFA4, CTNS, CUL5, CYB5A, CYBB, DENND5A, DENND5B, DMAC2L, FKBP1B, FXYD1, FXYD2, FXYD3, FXYD4, FXYD5, FXYD7, GABRA1, GABRA2, GABRA3, GABRA4, GABRA5,
GABRA6, GABRB1, GABRB2, GABRB3, GABRD, GABRE, GABRG1, GABRG2, GABRG3, GABRP, GABRQ, GABRR1, GABRR2, GABRR3, GAR1, GAS6, GET3, GJA1, GJC1, GJD3, GLRA1, GLRA2, GLRA3, GLRA4, GLRB,
GPM6A, GRIA1, GRIA2, GRIA3, GRIA4, GRID1, GRID2, GRIK1, GRIK2, GRIK3, GRIK4, GRIK5, GRIN1, GRIN2A, GRIN2B, GRIN2C, GRIN2D, GRIN3A, GRIN3B, GRM7, HCN1, HCN2, HCN3, HCN4, HPN,
HTR3A, HTR3B, HTR3C, HTR3D, HTR3E, HVCN1, IL1RAPL1, ITGAV, ITPR1, ITPR2, ITPR3, JPH2, JPH3, KCNA1, KCNA10, KCNA2, KCNA3, KCNA4, KCNA5, KCNA6, KCNA7, KCNAB1, KCNAB2, KCNAB3, KCNB1,
KCNB2, KCNC1, KCNC2, KCNC3, KCNC4, KCND1, KCND2, KCND3, KCNE1, KCNE2, KCNE3, KCNE4, KCNE5, KCNF1, KCNG1, KCNG2, KCNG3, KCNG4, KCNH1, KCNH2, KCNH3, KCNH4, KCNH5, KCNH6, KCNH7,
KCNH8, KCNIP1, KCNIP2, KCNIP3, KCNIP4, KCNJ1, KCNJ10, KCNJ11, KCNJ12, KCNJ13, KCNJ14, KCNJ15, KCNJ16, KCNJ2, KCNJ3, KCNJ4, KCNJ5, KCNJ6, KCNJ8, KCNJ9, KCNK1, KCNK10, KCNK12, KCNK13, KCNK15,
KCNK16, KCNK17, KCNK18, KCNK2, KCNK3, KCNK4, KCNK5, KCNK6, KCNK7, KCNK9, KCNMA1, KCNMB1, KCNMB2, KCNMB3, KCNMB4, KCNN1, KCNN2, KCNN3, KCNN4, KCNQ1, KCNQ2, KCNQ3, KCNQ4, KCNQ5, KCNS1,
KCNS2, KCNS3, KCNT1, KCNT2, KCNU1, KCNV1, KCNV2, LASP1, LOXHD1, LRRC8A, MAGT1, MCOLN1, MCU, MCUB, MMGT1, MPC1, MPC2, MRS2, MS4A12, MT-ATP6, MT-ATP8, MT-CO1, MT-CO2, MT-CO3, MT-CYB,
MTMR6, NALCN, NCS1, NIPA1, NIPA2, NIPAL1, NIPAL2, NIPAL3, NIPAL4, NMUR2, NNT, NOX1, NOX5, OAZ3, OCA2, OPRM1, ORAI1, P2RX1, P2RX2, P2RX3, P2RX4, P2RX5, P2RX6, P2RX7, PANX1,
PCYOX1, PDE2A, PDPN, PEX3, PIEZO1, PIEZO2, PKD1, PKD1L1, PKD1L3, PKD2, PKD2L1, PKD2L2, PKDREJ, PLP2, PSEN1, PTK2B, RASA3, REST, RHAG, RHBG, RHCE, RHCG, RHD, RYR1, RYR2,
RYR3, S100A6, SCN10A, SCN11A, SCN1A, SCN1B, SCN2A, SCN2B, SCN3A, SCN3B, SCN4A, SCN4B, SCN5A, SCN7A, SCN8A, SCN9A, SCNN1A, SCNN1B, SCNN1D, SCNN1G, SERINC1, SERINC2, SERINC3, SERINC5, SFXN1,
SFXN2, SFXN3, SFXN4, SFXN5, SHROOM2, SLC10A1, SLC10A2, SLC10A3, SLC10A4, SLC10A5, SLC10A6, SLC11A1, SLC11A2, SLC12A1, SLC12A2, SLC12A3, SLC12A4, SLC12A5, SLC12A6, SLC12A7, SLC12A9, SLC13A1, SLC13A2, SLC13A3, SLC13A4,
SLC13A5, SLC15A1, SLC15A2, SLC15A4, SLC16A1, SLC16A11, SLC16A12, SLC16A13, SLC16A14, SLC16A2, SLC16A3, SLC16A4, SLC16A5, SLC16A6, SLC16A7, SLC16A8, SLC16A9, SLC17A1, SLC17A2, SLC17A3, SLC17A4, SLC17A5, SLC17A6, SLC17A7, SLC17A8,
SLC18A2, SLC18A3, SLC1A1, SLC1A2, SLC1A3, SLC1A4, SLC1A5, SLC1A6, SLC1A7, SLC20A1, SLC20A2, SLC22A1, SLC22A11, SLC22A13, SLC22A14, SLC22A16, SLC22A2, SLC22A3, SLC22A4, SLC22A5, SLC22A6, SLC22A7, SLC22A8, SLC22A9, SLC23A1,
SLC23A2, SLC24A1, SLC24A2, SLC24A3, SLC24A4, SLC24A5, SLC25A1, SLC25A10, SLC25A11, SLC25A12, SLC25A13, SLC25A15, SLC25A17, SLC25A22, SLC25A24, SLC25A29, SLC25A3, SLC25A37, SLC25A42, SLC25A6, SLC26A1, SLC26A10P, SLC26A11, SLC26A2, SLC26A3,
SLC26A4, SLC26A5, SLC26A6, SLC26A7, SLC26A8, SLC26A9, SLC28A1, SLC28A2, SLC28A3, SLC2A10, SLC2A9, SLC30A1, SLC30A10, SLC30A2, SLC30A3, SLC30A4, SLC30A5, SLC30A6, SLC30A7, SLC30A8, SLC30A9, SLC31A1, SLC31A2, SLC32A1, SLC33A1,
SLC33A2, SLC34A1, SLC34A2, SLC34A3, SLC35A1, SLC35A2, SLC35A3, SLC35A4, SLC35A5, SLC35B2, SLC35B4, SLC36A1, SLC36A2, SLC36A3, SLC36A4, SLC38A1, SLC38A10, SLC38A11, SLC38A2, SLC38A3, SLC38A4, SLC38A5, SLC38A6, SLC38A7, SLC38A8,
SLC38A9, SLC39A1, SLC39A10, SLC39A11, SLC39A12, SLC39A13, SLC39A14, SLC39A2, SLC39A3, SLC39A4, SLC39A5, SLC39A6, SLC39A7, SLC39A8, SLC39A9, SLC3A1, SLC3A2, SLC40A1, SLC41A1, SLC41A2, SLC41A3, SLC43A1, SLC43A2, SLC44A1, SLC44A2,
SLC47A1, SLC4A1, SLC4A10, SLC4A11, SLC4A2, SLC4A3, SLC4A4, SLC4A5, SLC4A7, SLC4A8, SLC4A9, SLC5A1, SLC5A2, SLC5A5, SLC5A6, SLC5A7, SLC61A1, SLC66A1, SLC6A1, SLC6A11, SLC6A12, SLC6A13, SLC6A14, SLC6A15, SLC6A16,
SLC6A17, SLC6A18, SLC6A19, SLC6A2, SLC6A20, SLC6A3, SLC6A4, SLC6A5, SLC6A6, SLC6A7, SLC6A8, SLC6A9, SLC7A1, SLC7A10, SLC7A11, SLC7A13, SLC7A14, SLC7A2, SLC7A3, SLC7A4, SLC7A5, SLC7A6, SLC7A7, SLC7A8, SLC7A9,
SLC8A1, SLC8A2, SLC8A3, SLC8B1, SLC9A1, SLC9A2, SLC9A3, SLC9A4, SLC9A5, SLC9A6, SLC9A7, SLC9A8, SLC9A9, SLC9B1, SLC9B2, SLC9C1, SLC9C2, SLC9D1, SLCO1A2, SLCO1B1, SLCO1B3, SLCO2A1, SLCO2B1, STIM2, SURF1,
SVOP, TCIRG1, TMC1, TMC2, TMEM266, TMEM37, TMEM38A, TMEM38B, TMEM63C, TPCN1, TPCN2, TPTE, TPTE2, TRAPPC10, TRPA1, TRPC1, TRPC3, TRPC4, TRPC5, TRPC6, TRPC7, TRPM1, TRPM2, TRPM3, TRPM4,
TRPM5, TRPM6, TRPM7, TRPM8, TRPV1, TRPV2, TRPV3, TRPV4, TRPV5, TRPV6, TTYH1, TTYH2, TTYH3, TUSC3, UQCR10, UQCR11, UQCRC1, UQCRFS1, UQCRH, UQCRQ, VDAC1, VDAC2, VDAC3, ZACN, ZDHHC13,
ZDHHC17, ZP3
